Organism: Homo sapiens
Source: Enrichr library BioPlex 2017
Set type: proteins that physically interact with the named protein or belong to its complex
Resource: http://bioplex.hms.harvard.edu/

Genes (34):
- HAPLN3 (hyaluronan and proteoglycan link protein 3)
- PCDH20 (protocadherin 20)
- GXYLT2 (glucoside xylosyltransferase 2)
- LDLR (low density lipoprotein receptor)
- ITGA2 (integrin subunit alpha 2)
- TOR1B (torsin family 1 member B)
- CNTNAP3 (contactin associated protein family member 3)
- CHSY3 (chondroitin sulfate synthase 3)
- GALNT12 (polypeptide N-acetylgalactosaminyltransferase 12)
- SPCS1 (signal peptidase complex subunit 1)
- CSGALNACT2 (chondroitin sulfate N-acetylgalactosaminyltransferase 2)
- LARGE2 (LARGE xylosyl- and glucuronyltransferase 2)
- SPCS2 (signal peptidase complex subunit 2)
- ATF6 (activating transcription factor 6)
- HTRA1 (HtrA serine peptidase 1)
- LRP6 (LDL receptor related protein 6)
- NMU (neuromedin U)
- PCSK1N (proprotein convertase subtilisin/kexin type 1 inhibitor)
- METRN (meteorin, glial cell differentiation regulator)
- TMEM132A (transmembrane protein 132A)
- FRAS1 (Fraser extracellular matrix complex subunit 1)
- EXTL2 (exostosin like glycosyltransferase 2)
- PLXNA1 (plexin A1)
- GAL (galanin and GMAP prepropeptide)
- KIAA0319L (KIAA0319 like)
- PBXIP1 (PBX homeobox interacting protein 1)
- GLT8D2 (glycosyltransferase 8 domain containing 2)
- CLSTN1 (calsyntenin 1)
- LRP5 (LDL receptor related protein 5)
- DSE (dermatan sulfate epimerase)
- MAN2A2 (mannosidase alpha class 2A member 2)
- B4GALT5 (beta-1,4-galactosyltransferase 5)
- B4GALT6 (beta-1,4-galactosyltransferase 6)
- MAN2A1 (mannosidase alpha class 2A member 1)

Set: MGAT4C
